# Abnormal Circardian Behavior Entrainment MP:0020476

Organism: Mus musculus
Source: Enrichr library MGI Mammalian Phenotype Level 4 2024
Set type: genes associated with a phenotype
Resource: http://www.informatics.jax.org/

Genes (13):
Rax Opn4 Vipr2 Per1 Pou4f2 Rasd1 Fbxl3 Maged1 Sfpq Tnc Zfhx3 Kdm1a Atoh7
